zinc ion binding (GO:0008270)
Caenorhabditis elegans, WormEnrichr library GO Molecular Function 2018

Set type: genes annotated to a Gene Ontology molecular function

Genes (39):
AC3.5, anp-1, app-1, atad-3, bca-1, bca-2, cat-4, cdd-1, cdd-2, cep-1, exc-9, F49B2.6, ggtb-1, him-6, hizr-1, mdt-9, mtl-1, nep-2, nos-2, pam-1, par-2, R03G8.4, R03G8.6, rpb-10, rps-29,
sec-23, sod-1, sod-4, sod-5, T12E12.6, T16G12.1, unc-98, valv-1, vps-29, Y42A5A.1, Y53F4B.20, Y67D8C.9, ZC373.5, ZK970.8
